Organism: Mus musculus (genes given as human orthologs)
Source: Harmonizome dataset MPO Gene-Phenotype Associations
Set type: phenotype
Association: gene-phenotype associations from phenotyping studies of knockout mice
Measurement: association by various assays depending on phenotype

Genes (8):
CDK4, EGR1, LHX3, NPC1, PITX2, POU1F1, PROP1, SLC6A3

Set: adenohypophysis hypoplasia
underdevelopment or reduced size, usually due to a reduced cell number, of the anterior lobe of the pituitary gland (Mammalian Phenotype Ontology, MP_0008365)
Link: http://www.informatics.jax.org/searches/Phat.cgi?id=MP:0008365
